Organism: Homo sapiens
Source: ChEA3 tissue library, hematopoietic
Content: genes co-expressed with the factor in samples of this tissue

Co-expressed genes (300):
RP11-360D2.1, TSPY14P, TNFRSF25, MKLN1, LCORL, DNMT3L, GPR82, RPL7P17, KIAA0040, HNRNPA1P36, KYNUP1, C6orf58, RP11-428G5.4, RP11-77O7.1, GRIK4, RP5-874C20.8, SEMG2, LTA, SMIM18, GTF2F2P1, HMGN2P11, COX6B1P1, NUP54, RP1-232L24.2, COG7,
HMGN2P34, VDAC1P6, LUZP2, TULP2, AC008592.3, FBXL15, SLC22A16, KBTBD2, USP22, RP11-144C15.2, NMD3P2, TMEM131L, HACD1, HMGN2P41, DPPA3, RP11-371E8.4, ZC3H6, LPP, ROM1, HSPA8P13, HMGN2P30, VDAC1P5, EMC9, NBPF11, RP11-324J13.3,
BNIP3P11, PSMD4P1, CCHCR1, GTF2F2, SLK, SEC31B, INPP5B, RNF41, PSD, SERINC5, TMEM210, NPHP1, ARSFP1, APOC1P1, NMD3, LCN10, AC010150.1, ARID2, MARCHF7, RP11-484L7.1, BEND6, SMU1, CYLC2, DRAXIN, METRN,
RCN2, VDAC1P10, SEMA4F, ZNF485, C12orf71, EBAG9, PDE6B, RP11-490K7.4, CTC-421K24.1, PAEP, CEACAM19, ATP6V0E1P1, VDAC1P11, NANOGNB, VDAC1P2, RPL35AP19, TBXA2R, UGT8, IGSF1, MANBA, KDM3B, RP11-302F12.2, NDUFB4P4, TMEM263, OFD1P3Y,
UTP18, CTC-352P4.1, RP11-265D19.6, UBR2, RCOR3, Z97634.3, HNRNPH1, MRPL54, RP11-963H1.1, CCR4, TTYH1, PABPC1P11, ARHGDIG, CENPCP1, NPY, MOGAT3, KIF16B, GLB1L3, RP11-395L14.17, CTD-2542C24.3, LARP6, RP11-275F13.3, VDAC1P13, RPS11P6, ZPBP2,
KRT18P59, SNX27, PLG, PSMC1P1, RP11-382D8.5, PRELID3A, AC000041.8, ALG6, C3orf38, BRAF, GORASP2, DNAJC18, SSPOP, PPP5D1P, SYP, RP11-526D8.11, NADK2, OR6K1P, XRCC6P5, C3orf70, TSPAN16, NECAB1, SYDE2, AZI2, RP11-603B24.1,
AC083873.4, AC068538.2, LY6G5C, ASPHD2, CCDC18, RP11-44F14.1, AKR1D1, BAG1, HIGD1AP5, CTD-3138B18.4, DNAJC27, SMIM31, ZNF827, STKLD1, SMG1P7, IPO5P1, RP11-439K3.4, POPDC1, CTD-2521M24.13, USP9YP11, P2RY14, HMGB1P8, SPRED1, FRMD4B, SLC44A3-AS1,
KIF9, CHCHD2P3, ISLR2, BRAP, SLC52A1, SSBP2, USP34, RP11-483G21.3, GOLGA2P11, PDP2, CTD-2593A12.4, RNPC3, CCDC27, AFM, TMEM80, RP11-114H7.2, RPL7L1P4, ZNF19, TAT, CNTD1, MYH7B, CYP2B7P, AC016712.1, ZIK1, CGA,
SLC28A2, PODN, RP1-102G20.2, AC004453.8, CIBAR1P2, HNRNPA1P60, FABP7, TMPRSS7, CDH18, TMEM130, RP11-621H8.1, NPTXR, XKR4, MUSTN1, TARS2, RINL, ARID1B, IQCN, AC016582.2, SLC36A2, BNIP3P19, RP13-977J11.5, TRAPPC2, PNLIPP1, WHAMM,
FTLP6, RP11-58E21.1, ALDH8A1, CA6, GREB1, GIN1, MYT1L, IQANK1, SEPTIN4, ZNF33A, SERF1A, AC073065.3, RP11-275I14.2, DNAJC5B, OPTC, PDLIM3, CCDC40, RIPK1, PRUNE1P1, SECISBP2L, RPS20P21, AKAP12, RP11-52B19.10, SLC1A6, IL17RD,
ZC3HAV1, PROSER3, FAM149A, NACA4P, OR5F1, ZNF8, RP5-859M6.1, KCTD19, VENTXP4, SLC5A5, CAVIN4, HYCC2, RP11-775J23.2, RAPGEF4, ADAMTS17, WNK4, EEF1A1P8, GINM1, PDE4C, MKRN9P, DEGS2, GSTCD, CH17-60O17.11, IGHVII-44-2D, FRMD1,
OTUB2, RPL7P55, SH2D4B, GTF2H5, MKRN3, RPLP0P2, ZC3H12D, MAST1, NDE1P2, EEF1A1P19, TMEM25, PAIP1, ALDH1L1, ZNF549, FBXO27, CLMN, AC013470.8, TFAP4, KCNN3, MTND1P4, KCNG1, ZBTB25, TMEM243, HECW1, RLIMP1

Transcription factor: ZIC1 (Zic family zinc finger 1)
